positive regulation of neutrophil mediated killing of fungus (GO:0070965)
Mus musculus, miEAA, GO Annotations indirect mature

microRNAs (6):
mmu-miR-210-3p, mmu-miR-29b-1-5p, mmu-miR-382-3p, mmu-miR-669b-5p, mmu-miR-676-3p, mmu-miR-33-3p
